# GOBP_MITOTIC_NUCLEAR_DIVISION

Organism: Homo sapiens
Source: MSigDB 2026.2.Hs, GO biological process

mitotic nuclear division

Members (280):
AAAS, ABRAXAS1, ABRAXAS2, AKAP8, AKAP8L, ANAPC11, ANAPC15, ANAPC5, ANAPC7, ANKLE2, ANKRD53, ANLN, APC, ARHGEF10, ATM, AURKA, AURKB, AURKC, BANF1, BAZ1B, BCCIP, BECN1, BIRC5, BMP4, BMP7,
BOD1, BORA, BROX, BTC, BUB1, BUB1B, BUB3, CAV2, CCDC61, CCDC66, CCDC8, CCDC86, CCNB1, CCSAP, CD28, CDC14A, CDC14B, CDC14C, CDC16, CDC20, CDC23, CDC25C, CDCA2, CDCA8, CDK1,
CDK5RAP2, CDT1, CENPA, CENPC, CENPE, CENPF, CENPI, CEP192, CEP85, CEP97, CHAMP1, CHEK1, CHEK2, CHMP1A, CHMP1B, CHMP2A, CHMP2B, CHMP3, CHMP4A, CHMP4B, CHMP4BP1, CHMP4C, CHMP5, CHMP6, CHMP7,
CLASP1, CLASP2, CTDP1, CUL3, CUL7, CUL9, DAPK3, DCTN2, DIS3L2, DLGAP5, DMRT1, DRD3, DRG1, DUSP1, DYNC1H1, DYNC1I1, DYNC1I2, DYNC1LI1, DYNLL1, DYNLL2, DYNLRB1, DYNLRB2, DYNLT1, DYNLT3, EDN1,
EDN3, EGF, EML3, EML4, EPGN, EPS8, EREG, ESPL1, FBXO43, FBXO5, FBXW5, FLNA, GEN1, GOLGA2, H3-3A, H3-3B, H3-5, H3-7, H3Y1, H3Y2, HASPIN, HNRNPU, HSPA1A, HSPA1B, IGF1,
IGF2, IK, IL1A, IL1B, INCENP, INO80, INS, INSR, KANSL1, KANSL3, KAT2B, KAT5, KATNB1, KIF11, KIF14, KIF15, KIF18A, KIF18B, KIF20B, KIF22, KIF23, KIF25, KIF2A, KIF2C, KIF3B,
KIF4A, KIF4B, KIFC1, KLHDC8B, KLHL22, KMT5A, KNL1, KNSTRN, KNTC1, KPNB1, L3MBTL1, LCMT1, LRP5, LSM14A, MAD1L1, MAD2L1, MAD2L1BP, MAD2L2, MAP10, MAP9, MAPRE1, MIS12, MISP, MKI67, MZT1,
NAT9, NCAPD2, NCAPD3, NCAPG, NCAPG2, NCAPH, NCAPH2, NDC80, NDE1, NDEL1, NEK2, NIPBL, NME6, NPM2, NSFL1C, NSL1, NSMCE2, NUDC, NUF2, NUMA1, NUP62, NUSAP1, OBSL1, PDGFB, PDGFRB,
PDXP, PHF13, PHIP, PIBF1, PIN1, PINX1, PKMYT1, PLK1, PPP1CC, PPP1R9B, PPP2R2D, PRAP1, PRC1, PRICKLE1, PRMT5, PRP4K, PSRC1, RAB11A, RACGAP1, RAD21, RAN, RANGRF, RB1, RCC1, REEP3,
REEP4, RGCC, RHOA, RIPOR2, RMDN1, RRS1, SEH1L, SIRT1, SIRT2, SKA1, SKA2, SKA3, SMARCA5, SMC1A, SMC2, SMC3, SMC4, SPAG5, SPAST, SPC24, SPC25, SPDL1, SPICE1, STAG1, STAG2,
TENT4A, TEX14, TGFA, TGFB1, TNF, TOM1L1, TOM1L2, TPR, TPX2, TRIP13, TTK, TTN, TUBG1, TUBG2, UBE2C, UBE2I, UBE2S, UBXN2B, UHRF1, USP16, USP44, VPS4A, VPS4B, WAPL, WRAP73,
XRCC3, ZNF207, ZW10, ZWILCH, ZWINT

Exact source: GO:0140014
